Organism: Homo sapiens
Source: DisGeNET, all sources
Class: Neoplastic Process

Score 0.3 or more (7):
- DTX1 (deltex E3 ubiquitin ligase 1)
- GDNF (glial cell derived neurotrophic factor)
- HES1 (hes family bHLH transcription factor 1)
- IDH1 (isocitrate dehydrogenase (NADP(+)) 1)
- IDH2 (isocitrate dehydrogenase (NADP(+)) 2)
- HEY1 (hes related family bHLH transcription factor with YRPW motif 1)
- GFOD3P (Gfo/Idh/MocA-like oxidoreductase domain containing 3, pseudogene)

Disease: Oligodendroblastoma
UMLS: C0344461
